PSN1
Homo sapiens, Enrichr library DepMap WG CRISPR Screens Broad CellLines 2019

Set type: genes whose CRISPR knockout reduces the fitness of a cancer cell line
Resource: https://depmap.org/

Genes (262):
AAAS, ACOT12, ACSL3, ACTG1, ACTR3, ADAM12, ADAT3, ADI1, ADNP, ADPRS, AGAP2, ALDH18A1, ANKRD11, ARID3A, ARMH1, ARPC2, ASPM, ATP1B3, ATP5IF1, ATP6V0D1, BBLN, BCAN, BIRC6, BRAT1, BRIP1,
C19orf25, C3orf38, CA7, CAMLG, CAND1, CARS2, CBFB, CBLN1, CCDC106, CCDC78, CD44, CDC25A, CDK4, CDS2, CEBPB, CHTOP, CIMAP3, CLK2, CLPS, COG6, COG7, COL25A1, COQ5, COX4I2, CPAMD8,
CSDE1, CTDNEP1, CUL9, CYB5B, CYP4F2, DCAF15, DCPS, DDX39B, DET1, DIPK1A, DLST, DNAJC24, DPF2, DPH1, DPH2, DPH5, DPPA5, DROSHA, DUSP5, ECEL1, EFR3A, EGLN1, EIF5AL1, ELMO2, ELOVL1,
EMC6, EPC2, EPSTI1, EXOC2, EXOC3-AS1, EXTL1, FAM229A, FBXO28, FBXO42, FCGR1BP, FDX2, FECH, FGFBP3, FGFR1OP2, FIS1, FLII, FOXL2, FOXM1, FOXN4, GATB, GCSH, GOLGA8R, GPHRA, GPI, GSC2,
GTF2H2, GTF3C3, GUCA2A, H2AC14, H2BC15, H2BC3, H3C1, H3C11, H4C12, HAAO, HES7, HNRNPCL1, HOGA1, ICMT, IDH3A, IGF2BP3, ILK, INO80B, IPO5, ISOC1, ITGAV, ITGB5, KCTD10, KDSR, KIF1B,
KLLN, KMT5A, KRT17, KRTAP10-9, KRTAP19-3, KRTAP5-9, KRTAP9-4, LAMTOR1, LIMS1, LIN54, LINC02875, LLPH, LST1, LUC7L2, LUZP1, LYRM2, MAEA, MAP3K3, MATK, METTL5, MINDY1, MOK, MRM2, MRPL22, MRPL23,
MRPL24, MRPL44, MRPL46, MRPL48, MRPS15, MRPS18C, MSRB1, MTRNR2L1, NDUFA9, NDUFAF7, NDUFB2, NDUFB7, NGDN, NSUN4, OR10C1, OR10H1, OR6C3, OR8A1, OTX1, OVGP1, OXA1L, P2RY2, P3H1, PABIR1, PAICS,
PCNX3, PCSK9, PDCD6IP, PDS5A, PEF1, PFDN4, PHKG1, PIGX, PIK3CA, PLEKHN1, PNKD, PPM1J, PRAMEF17, PRKAG1, PTCD1, PTGER3, PTMA, PTRH1, RAET1L, RANBP1, RARRES2, RBSN, RCE1, RHPN1, RMND5A,
RNF31, RPP25L, RRAGA, RXRA, SCRT1, SCYL1, SEC24A, SHOC2, SLC35C1, SLC35D1, SLC35G6, SLC4A5, SLX9, SMARCA4, SMARCA5, SOX15, SPICE1, SRD5A3, SSB, STN1, TCFL5, TEFM, TEKT2, TEPSIN, TIGD1,
TIMM17A, TIMM8B, TMEM165, TMEM240, TMT1A, TNPO1, TP53BP1, TRA2A, TRIM40, TRIM49C, TRIP6, TRMT61A, TRNP1, TSC22D2, TSSK3, TUBB4B, UBE2C, UBE2Q1, UBE2T, UCHL5, UMPS, UPF3A, UQCC2, VPS45, VPS4A,
VPS54, WASHC3, WBP4, WDR83, WDTC1, WWTR1, YWHAZ, ZBTB7A, ZC3H11A, ZMIZ1, ZNF133, ZNF506
